abolished siRNA loading onto RITS complex
Schizosaccharomyces pombe, PomBase single-locus phenotype annotations

An RNA localization phenotype where the loading of siRNAs onto the RITs complex is abolished.

Identifier: FYPO:0008011
Synonyms: abolished recruitment of siRNA onto RITS complex; decreased siRNA localization to RITS complex
Parent terms: is a decreased RNA localization

Genes whose perturbation gives this phenotype (6):
- cid12 (poly(A) polymerase Cid12): cid12delta (deletion, Other) PMID:15607976
- rdp1 (RNA-directed RNA polymerase (RDRC) Rdp1): rdp1-D903A (amino_acid_mutation, Not assayed or wild type, gel electrophoresis) PMID:15615848; rdp1delta (deletion, Other) PMID:15607976; rdp1delta (deletion, gel electrophoresis) PMID:15615848
- hrr1 (helicase Hrr1): hrr1delta (deletion, Other) PMID:15607976
- dcr1 (dicer): dcr1delta (deletion, Other) PMID:15607976; dcr1delta (deletion, gel electrophoresis) PMID:15615848; dcr1delta (deletion, Other) PMID:15475954
- clr4 (histone lysine H3-K9 methyltransferase (Suv39) Clr4): clr4delta (deletion, Other) PMID:15475954
- chp1 (heterochromatin (HP1) family chromodomain protein Chp1): chp1-W44G (amino_acid_mutation, Not assayed or wild type, Other) PMID:15475954
